# regulation of circadian sleep/wake cycle, non-REM sleep

Organism: Homo sapiens
Source: Gene Ontology annotations
Aspect: biological process
Evidence codes: IEA electronic annotation; ISS sequence or structural similarity

Any process that modulates the frequency, rate or extent of non-rapid eye movement sleep.

Genes annotated directly (3):
- CARTPT (CART prepropeptide): involved in, IEA
- KCNA2 (potassium voltage-gated channel subfamily A member 2): involved in, IEA
- PARP1 (poly(ADP-ribose) polymerase 1): involved in, ISS

Further genes annotated to more specific terms (5):
- ADORA1 (adenosine A1 receptor)
- GHRHR (growth hormone releasing hormone receptor)
- GHRL (ghrelin and obestatin prepropeptide)
- MTNR1B (melatonin receptor 1B)
- PTGER1 (prostaglandin E receptor 1)

Identifier: GO:0045188
Synonyms: regulation of non-REM sleep
Parent terms: is a regulation of circadian sleep/wake cycle, sleep
Regulates: regulates circadian sleep/wake cycle, non-REM sleep
Child terms with annotated genes: negative regulation of circadian sleep/wake cycle, non-REM sleep (2); positive regulation of circadian sleep/wake cycle, non-REM sleep (3)
